Organism: Nakaseomyces glabratus CBS 138
Source: Gene Ontology annotations
Aspect: molecular function
Evidence codes: IEA electronic annotation

Genes annotated directly (1):
- FAA1: enables, IEA

GO term: myristoyl-CoA ligase activity
Catalysis of the reaction: ATP + myristic acid + CoA = AMP + diphosphate + myristoyl-CoA.
Identifier: GO:0090432
Synonyms: myristoyl-CoA synthetase activity
Parent terms: is a long-chain fatty acid-CoA ligase activity
